Gene set: pkcdependent
Species: Homo sapiens
Database: Harmonizome dataset GeneRIF Biological Term Annotations
Set type: biological term
Association: gene-biological term associations from literature-supported statements describing functions of genes
Measurement: association by literature curation

Genes (65):
AGTR1, CBL, CCN2, CD59, CDC42, CHRM3, CNTNAP2, CXCL8, CYBA, DDI2, DSG3, EGFR, EHD1, EZR, FCGR2A, GABRA1, GDF15, GHRL, GJA1, GNA11, GPD1L, GSK3A, GSK3B, HRH1, IRS4,
KCNA2, KCNA5, LEPR, MAPK1, MAPK3, MARCKS, MAS1, MCL1, MMP2, MMP9, MPL, NCF1C, NCF2, NEDD4L, NFKB1, NTS, PDE3A, PDE4D, PKP2, PLCB3, PPP1R14A, PRKCA, PRKCB, PRKCD, PRKD1,
PTH1R, RAC1, RACK1, RHOA, SCN5A, SH3KBP1, SLC12A5, SLC1A2, SLC5A1, TNF, TP73, TRPM4, TRPV1, TSHR, WNT11
